# induction of bacterial agglutination

Organism: Canis lupus familiaris
Source: Gene Ontology annotations
Aspect: biological process
Evidence codes: IEA electronic annotation

Any process in which infecting bacteria are clumped together by a host organism.

Genes annotated directly (1):
- FGB (fibrinogen beta chain): involved in, IEA

Identifier: GO:0043152
Parent terms: is a antibacterial humoral response
